Increased Circulating Fructosamine Level (MP:0010087)
Mus musculus, Enrichr library KOMP2 Mouse Phenotypes 2022

Set type: genes associated with a phenotype
Resource: https://www.mousephenotype.org/

Genes (26):
- Sirt4 (sirtuin 4)
- Slc24a4 (solute carrier family 24 (sodium/potassium/calcium exchanger), member 4)
- Gosr2 (golgi SNAP receptor complex member 2)
- Gck (glucokinase)
- Myt1l (myelin transcription factor 1-like)
- Bbs5 (Bardet-Biedl syndrome 5)
- Dnajc17 (DnaJ heat shock protein family (Hsp40) member C17)
- Fam53b (family with sequence similarity 53, member B)
- Setd1a (SET domain containing 1A)
- Abcb11 (ATP-binding cassette, sub-family B member 11)
- Irak1 (interleukin-1 receptor-associated kinase 1)
- Lbp (lipopolysaccharide binding protein)
- Bhlhe40 (basic helix-loop-helix family, member e40)
- Duoxa2 (dual oxidase maturation factor 2)
- Rab5c (RAB5C, member RAS oncogene family)
- Nfya (nuclear transcription factor-Y alpha)
- F2 (coagulation factor II)
- Gsdme (gasdermin E)
- Lepr (leptin receptor)
- Sbno1 (strawberry notch 1)
- Scnn1b (sodium channel, nonvoltage-gated 1 beta)
- Nubp2 (nucleotide binding protein 2)
- Arrdc5 (arrestin domain containing 5)
- Cib2 (calcium and integrin binding family member 2)
- Glra2 (glycine receptor, alpha 2 subunit)
- Pkd2l2 (polycystic kidney disease 2-like 2)
